Organism: Homo sapiens
Source: Enrichr library Rare Diseases GeneRIF ARCHS4 Predictions
Set type: genes associated with a disease
Resource: https://www.ncbi.nlm.nih.gov/gene/about-generif

Genes (200):
SNAP91, SLC6A17, SYN2, GPR37, FGF1, ADAM11, RCAN2, PNMA8B, PSD3, UNC13A, PPFIA3, RAB3A, PTPN5, DNM1, PPFIA4, SCN1B, CLCN4, TMEM130, STX1B, CADM3, DIRAS2, EPB41L1, LONRF2, CPLX2, KIF5A,
RAB6B, VAMP2, JPH3, TMEM151B, B3GAT1, SYNGR1, GRIN1, DNAJC6, SPTBN4, OLFM1, AGAP1, APLP1, DTNA, RAB40B, FEZ1, YWHAG, TMEM59L, SNCB, CLIP3, ZNF365, ATP6V0A1, PLEKHB1, ADGRB2, BRSK1, CADM2,
SEPTIN4, CABP1, NAPB, MOBP, SULT4A1, MCF2L, ATP1A2, MAPT, FAIM2, GABRD, ADAM22, KIF1B, STXBP1, CAMK2A, MAPK8IP2, ATP2B2, KCNC1, SNAP25, DBNDD2, HPCAL4, YWHAH, GPRC5B, PRR18, NDRG4, PACSIN1,
COBL, PEX5L, NCDN, ARNT2, DLGAP1, TSPAN7, SEPTIN3, SCN2B, KCNC2, RUNDC3A, PRKAR1B, DIRAS1, DLG2, BSN, FBXL16, TMOD2, HAPLN2, SYN1, CAMK2B, TTLL7, ATP2B3, GABBR1, GRIN2A, AKAP6, PDE4DIP,
NGRN, SV2B, CNTN1, MAPK8IP1, NDRG2, HCN1, PHYHIP, SLC1A2, PRRT2, KCNJ9, RBFOX3, SRCIN1, MAP6D1, MAST1, NCS1, MBP, ANK2, CPLX1, PREPL, SYT1, CLASP2, DYNC1I1, RIMS3, TMEM144, GABRA4,
SLC22A17, RASGRF1, RTN3, CNP, KCNQ2, MAPRE3, PDZD4, ATP1B2, RPH3A, LGI3, SLC8A2, SPTAN1, ATP1A3, CEND1, RP5-1187M17.10, B4GAT1, PLEKHH1, CDK18, DOCK3, ACSL6, KCNA2, CA11, TPPP, SORT1, FAM163B,
PNMA2, SYP, KIF1A, NPTXR, RAPGEF4, SLC17A7, SCD5, QDPR, KIF3C, SLC6A1, APBB1, KCNJ10, SLC12A5, TMEM235, RAPGEF5, SYT11, MAP1A, PTGDS, CHD5, ASPNAT, NRXN2, SCAMP5, GALNT17, CARNS1, PPP2R2C,
FAM131B, KCNT1, TMEM151A, ARHGEF4, CHN1, APBA1, CNDP1, SV2A, THRA, PSD, GABRA1, HCN2, MTURN, TUBB4A, GAS7, AK5, GNAO1, NFASC, ERMN, PAQR6, GDI1, ABCA2, DLG4, LYNX1, VSNL1

Gene list: Optic atrophy 2
